ionotropic glutamate receptor binding
Rattus norvegicus, Gene Ontology annotations

Binding to an ionotropic glutamate receptor. Ionotropic glutamate receptors bind glutamate and exert an effect through the regulation of ion channels.

Identifier: GO:0035255
Parent terms: is a glutamate receptor binding
Aspect: molecular function
Evidence codes: IBA biological aspect of ancestor; IDA direct assay; IEA electronic annotation; IPI physical interaction; ISO sequence orthology; ISS sequence or structural similarity

Genes annotated directly (48):
- Dlg2 (discs large MAGUK scaffold protein 2): enables, IBA
- Pick1 (protein interacting with PRKCA 1): enables, IPI with Gria2 PMID:11931741; IPI with Grik1 PMID:12597860; IPI with Grik2 PMID:12597860; IPI with Gria2 PMID:14597197
- Cacng3 (calcium voltage-gated channel auxiliary subunit gamma 3): enables, IDA PMID:12771129; IEA
- Flot1 (flotillin 1): enables, IPI with Grin1, Grin2a, Grin2b PMID:19298817
- Shank3 (SH3 and multiple ankyrin repeat domains 3): enables, ISS; IBA; ISO
- Grin2b (glutamate ionotropic receptor NMDA type subunit 2B): enables, IPI with Grin1 PMID:19298817
- Sqstm1 (sequestosome 1): enables, IEA; ISO
- Shank1 (SH3 and multiple ankyrin repeat domains 1): enables, IPI with Grin2b PMID:20171009; IBA; IEA; ISO
- Src (SRC proto-oncogene, non-receptor tyrosine kinase): enables, IPI with Grin2a (occurs in hippocampal formation) PMID:15814199
- Rapsn (receptor-associated protein of the synapse): enables, IPI with Gria1 PMID:19918122
- Dlg3 (discs large MAGUK scaffold protein 3): enables, IPI with Grin2a PMID:16540568; IPI with Grin2b PMID:16540568; IPI with Grin2c PMID:16606616; IBA
- Myo5b (myosin Vb): enables, IPI with Gria1 PMID:16338934
- Rab4a (RAB4A, member RAS oncogene family): enables, IPI with Gria1 PMID:17194442
- Adrb2 (adrenoceptor beta 2): enables, IPI with Gria1 PMID:19942860; IPI with Gria1 (occurs in prefrontal cortex) PMID:20395454
- Ctnnb1 (catenin beta 1): enables, IPI with Grin2b PMID:20007479
- Flot2 (flotillin 2): enables, IPI with Grin1, Grin2a, Grin2b PMID:19298817
- Pias3 (protein inhibitor of activated STAT, 3): enables, IPI with Grik2 PMID:17486098
- Eml2 (EMAP like 2): enables, IDA PMID:11829466
- Nsg1 (neuronal vesicle trafficking associated 1): enables, IPI with Gria2 PMID:16037816
- Gnas (GNAS complex locus): enables, IPI with Gria1 PMID:19942860
- Oxtr (oxytocin receptor): enables, IPI with Gria1 PMID:25539504
- Gripap1 (GRIP1 associated protein 1): enables, IPI with Gria2 PMID:10896157
- Neto2 (neuropilin and tolloid like 2): enables, IBA; IEA; ISO
- Cacng2 (calcium voltage-gated channel auxiliary subunit gamma 2): enables, IPI with Gria1 PMID:17194442; IPI with Gria1 PMID:19942860; IEA
- Ptk2b (protein tyrosine kinase 2 beta): enables, IPI with Grin2a (occurs in hippocampal formation) PMID:15814199
- Igsf11 (immunoglobulin superfamily, member 11): enables, IPI with Gria1 PMID:16108831; IPI with Gria2 PMID:16108831; IPI with Gria1 PMID:26595655; IPI with Gria2 PMID:26595655; 1 more
- Fus (Fus RNA binding protein): enables, IPI with Grin1 PMID:19103256
- Shank2 (SH3 and multiple ankyrin repeat domains 2): enables, ISS; ISO
- Il1r1 (interleukin 1 receptor type 1): enables, IPI with Grin2b PMID:21314939
- Ube2i (ubiquitin-conjugating enzyme E2I): enables, IPI with Grik2 PMID:17486098
- Dlg1 (discs large MAGUK scaffold protein 1): enables, IPI with Gria1 PMID:14597197; IPI with Grin2a PMID:16540568; IPI with Grin2b PMID:16540568; IPI with Gria1 PMID:16634638; 3 more
- Sdcbp (syndecan binding protein): enables, IPI with Grik1 PMID:12597860
- Dlg4 (discs large MAGUK scaffold protein 4): enables, IPI with Grin2a PMID:16540568; IPI with Grin2b PMID:16540568; IPI with Grin2c PMID:16606616; IPI with Grin2b PMID:17270176; 4 more
- Ophn1 (oligophrenin 1): enables, IPI with Gria1 PMID:19487570
- Snx27 (sorting nexin 27): enables, IPI with Gria2 PMID:25071192; IPI with Gria1 PMID:25071192
- Drd2 (dopamine receptor D2): enables, IPI with Grin2b PMID:17145509
- Gsk3b (glycogen synthase kinase 3 beta): enables, IPI with Gria2 PMID:17329210; IPI with Gria1 PMID:17329210
- Shisa6 (shisa family member 6): enables, IBA; IEA; ISO
- Cacng4 (calcium voltage-gated channel auxiliary subunit gamma 4): enables, IDA PMID:12771129
- Neto1 (neuropilin and tolloid like 1): enables, IBA; IEA; ISO
- Pten (phosphatase and tensin homolog): enables, IDA PMID:15102920
- Gria2 (glutamate ionotropic receptor AMPA type subunit 2): enables, IPI with Grin1 PMID:10414981; IPI with Gria1 PMID:10414981
- Grip1 (glutamate receptor interacting protein 1): enables, IPI with Gria2 PMID:10896157; IDA PMID:11007883; IPI with Gria2 PMID:14597197; IDA PMID:15226318; 1 more
- Cacng8 (calcium voltage-gated channel auxiliary subunit gamma 8): enables, IDA PMID:12771129
- Nsf (N-ethylmaleimide sensitive factor, vesicle fusing ATPase): enables, IPI with Gria2 PMID:12130635; IPI with Gria2 PMID:20802490; IDA PMID:9697855; ISO
- Agap2 (ArfGAP with GTPase domain, ankyrin repeat and PH domain 2): enables, IPI with Gria2 PMID:21847098
- Canx (calnexin): enables, IDA PMID:10461883
- mt-Nd2 (NADH dehydrogenase 2, mitochondrial): enables, IPI with Grin1 PMID:15069201

Genes annotated directly: enables, ISO (5):
Nedd4, Cdk5, Shisa7, Cdk5r1, Map1a

Shown not to apply (1):
- Shisa7 : enables, ISO
